microRNA set: positive regulation of glucose transmembrane transport (GO:0010828)
Species: Rattus norvegicus
Database: miEAA, GO Annotations indirect mature

microRNAs (1):
rno-miR-34a-5p
